LARS
Homo sapiens, Enrichr library huMAP

Set type: proteins that physically interact with the named protein or belong to its complex
Resource: http://proteincomplexes.org/

Genes (9):
- MARS1 (methionyl-tRNA synthetase 1)
- QARS
- RARS1 (arginyl-tRNA synthetase 1)
- AIMP2 (aminoacyl tRNA synthetase complex interacting multifunctional protein 2)
- AIMP1 (aminoacyl tRNA synthetase complex interacting multifunctional protein 1)
- IARS1 (isoleucyl-tRNA synthetase 1)
- DARS1 (aspartyl-tRNA synthetase 1)
- KARS1 (lysyl-tRNA synthetase 1)
- EEF1E1 (eukaryotic translation elongation factor 1 epsilon 1)
